# negative regulation of cellular component organization

Organism: Mus musculus
Source: Gene Ontology annotations
Aspect: biological process
Further genes annotated only to more specific terms: 834
Evidence codes: IEA electronic annotation

Any process that stops, prevents, or reduces the frequency, rate or extent of a process involved in the formation, arrangement of constituent parts, or disassembly of cell structures, including the plasma membrane and any external encapsulating structures such as the cell wall and cell envelope.

Genes annotated directly: involved in, IEA (4):
Hdac6, Diaph1, Diaph2, Diaph3

Identifier: GO:0051129
Synonyms: down regulation of cell organization; down-regulation of cell organization; downregulation of cell organization
Parent terms: is a negative regulation of cellular process; is a regulation of cellular component organization
Regulates: negatively regulates cellular component organization
Child terms with annotated genes: negative regulation of organelle organization (363); negative regulation of very-low-density lipoprotein particle remodeling (6); negative regulation of protein-containing complex assembly (149); negative regulation of cell projection organization (230); negative regulation of syncytium formation by plasma membrane fusion (55); negative regulation of plasma lipoprotein oxidation (2); negative regulation of protein-containing complex disassembly (84); negative regulation of integrin biosynthetic process (1); negative regulation of endocytosis (75); negative regulation of inclusion body assembly (12); negative regulation of cell-substrate junction organization (21); negative regulation of cell junction assembly (43); negative regulation of supramolecular fiber organization (166); negative regulation of extracellular matrix organization (15); negative regulation of adherens junction organization (2); negative regulation of membrane tubulation (2); negative regulation of fusion of virus membrane with host plasma membrane (1); negative regulation of t-circle formation (3); negative regulation of membrane invagination (3); negative regulation of chromatin organization (14); negative regulation of synapse organization (22); negative regulation of barbed-end actin filament capping (3)
